Transcription factor: Kmt2b (lysine (K)-specific methyltransferase 2B) (part 3 of 5)
Species: Mus musculus
Database: TFLink, small- and large-scale evidence

Targets, continued:
Ism2, 1810010H24Rik, Trit1, Jph3, Dicer1, Zfp558, Xpnpep1, 3110001I22Rik, Mcph1, Ctc1, Sparc, Nsun3, Rrp9, Mob3a, Clptm1l, Septin7, A930003A15Rik, Mlf1, Adcy1, Ino80d, Dppa4, Cyth3, Msto1, Sema3a, Tstd3,
Gm16253, Oprm1, Nfkbia, Rasgrf2, Cep126, Hs6st1, Sh3rf1, Ptprd, Ptchd3, Pvalb, Trappc4, P4ha2, Tnfrsf10b, Casp8ap2, Ppp1cb, Ppp4r4, Cpd, Dnajc12, Mobp, Uba7, Rpl39l, Zfp358, Prpf3, AA474408, Wdr81,
Pafah1b1, Snrpb2, Or1o4, Gm15446, Odad1, Otp, Vnn3, Maskbp3, Oplah, Prn, Ncam1, Adrm1, Itch, Gstm7, Cers1, Itih5, Nup155, Tacr2, Nf2, Mfsd11, Pyroxd1, Ube2f, Hmbs, Rnf185, Ch25h,
Cdh18, Ebag9, Plk5, Itpripl1, Rps27, Mb, Cep104, Gjb6, Ints13, Zmym4, Rab4b, Haus3, Rpap3, Dchs1, Zfp760, Peli1, Spata20, Lyar, Tmem234, Traf4, Map3k9, Rnf166, Grik2, Mamdc4, Napsa,
Gm17324, Ctdspl, Fat4, Gpa33, B230307C23Rik, Cfap61, Coro1c, Coq8a, Vps4b, Bmp4, Ptprk, Ghdc, Efhc1, Nrsn1, Pacsin1, Cimap1a, Ccdc85c, Padi4, Rpl19, Slc25a53, Btn2a2, Zfp598, Mtss2, Alg14, Rbm41,
Astn1, Smarce1, Wdr6, Tcaf1, Snurf, Prss46, Tent5c, Twf1, Ambra1, Sned1, Slc15a5, Ano8, Rgs12, Nkx2-4, Barx2, Ifi35, Lgalsl, Pou3f1, Rims1, Alpk3, Pax7, Ears2, B4galt3, Def8, Zbtb24,
Ppm1l, Nfix, Alkal1, Cpsf6, Peg10, Helz, Otud4, Psmc4, Ptprn2, Zscan10, Sdhd, Mettl25b, Fam227a, Nlk, Ruvbl2, Wasf1, Rbmx2, Pigx, Rai1, Ep400, Icmt, Ift56, Dhx33, Gosr2, B3gnt8,
H2az1, Ftsj1, Ptges3l, Zfp804a, Bbx, Spsb1, Ttc1, Syndig1, Mapre2, Efs, H2-K1, Arhgap1, Lrrc3, Moxd1, Sumo3, Sh3bp1, Slc4a11, Fam151b, Sit1, Diablo, Dnd1, Rhov, Cd22, Zfp868, Rgp1,
Klhl3, Bmpr1b, Chmp3, Mbtps1, Hoxb13, Tal1, Lmbr1, Grk4, Lat2, Elavl2, St6galnac4, Ccdc93, Tpd52, Dhrs7b, Mphosph9, Gda, Bco2, Foxd2, Atp6v1b2, Psmc3, Psmg2, Gpr107, Col1a1, Resf1, Peg3,
Ppa1, Dapp1, Gsdmd, Cyp46a1, Ppp1r3d, Commd5, Smad1, Alg8, Otud3, Dux, Fkbpl, Gm43552, 1700069L16Rik, Gm4779, Atp2a2, Ccl26, Etfa, Spmap2l, Gstp3, Thy1, Dlx6, Rgs19, Araf, Robo2, Sec14l5,
Arhgdia, Ptpa, Suco, Cox7b, Akt2, Fnip1, Tiprl, Bmal1, Cyth1, Kcna4, Bmpr2, Lgals2, Crybg2, Dennd10, Apba2, Rpl6, Nfe2l2, Zfp810, Psmd5, Mknk1, Bcl2l11, Eri2, Prrc1, Cntn1, Cfl2,
Tox2, Itga2, Ldlrad4, Syt13, Ctns, Eif2s2, Dnaaf19, Flad1, Mrps33, Irf8, Gata6, Olfml3, Gnai3, Arhgap32, Sowahd, Cfap45, Snx25, Enkur, Eid2, Pdia6, Ube2d2b, Pitpnc1, Zbtb8os, Bcas3, Dok3,
Dyrk3, Jagn1, Tmem185a, Kpna4, Trp53rka, Stk26, Tppp3, Hmx3, Gfm2, Snx19, Irf3, Pde4c, Slc25a24, Zfp354c, Gpr180, Ptdss2, Rtkn2, Trav13-2, Foxo1, Flvcr2, Supv3l1, Scg3, Zbtb8a, Plxna3, Rcor2,
Gm11992, Stam, Pno1, Ctps1, Irak2, Milr1, Irf2bpl, Kcnc3, Uqcr11, Usp48, Snx22, Cxcl3, Hs1bp3, Bmper, Cyp51, Tfam, Ccdc50, Rbbp5, Krit1, Timp4, Abcc5, Npm3, Rab18, Fam193b, Rpl35,
Alg2, Zfp534, Pex11g, Slc25a10, Idh2, Stk32c, Iqch, Itm2a, Nxpe2, Gm20479, Abcb10, Hps1, Art5, Arv1, Stx8, Ciao2b, Ccl20, Cenpp, Mtif3, Chga, Snrnp200, Pfkfb2, Flrt3, Ndfip1, Gm10964,
Drd4, Mpv17l, Tbx2, Septin3, Kbtbd12, Ccdc136, Taf7, Gm37388, Ppif, Map3k7, Kcnc1, Tulp4, Tns2, Llph, Adam2, Dpy30, Rap1gds1, Ripply3, Tmem219, Utp14a, Samm50, Ly6h, Myo15a, Fen1, Nsfl1c,
Reep6, Inpp5f, Ect2l, Rint1, Slc41a1, Adamts15, Dnaaf1, Tmem204, Cnih4, Ppp1r7, Lix1, Ubr3, Lgals3, Adam8, Capn5, Cntnap1, Scd2, Kcns2, Prss16, Terb2, Zcchc18, Traj35, Hrk, Mndal, Steap2,
Ndrg1, Lhcgr, Irak1, Irs2, Rexo5, Puf60, Med8, Cd55b, Rbm15, Cyb561a3, Gpatch8, Atf3, Madd, Snx30, Cyp27a1, 1700003F12Rik, Cdo1, Pcnx1, Get4, Rhobtb1, Gabrd, Cyp2u1, Vash2, Bbs5, Pccb,
Ipo5, Nat8l, Wwc2, Abhd15, Gm10715, 1600014C23Rik, Pinx1, Kcna7, Adig, Xpo4, Slco1a5, Rhbdl2, Rgcc, Alk, Lbh, Cog3, Arhgef9, Commd1, Stx2, Rasd2, Plcg2, Marchf4, Kif13a, Scn3b, Stpg2,
Miga2, Senp5, Adck2, Wdr33, Gfra3, Ptp4a2, Hnf1b, Ebf3, Zbtb9, Bfsp1, Cblb, Ube2j1, Dgkg, Uckl1, Sstr5, Tmod3, Lsm14a, Tasp1, Rmc1, Phka1, Por, Uxs1, Tmem255a, Gopc, Rab33a,
Klhl22, Lrsam1, Taldo1, Prr5, Gfra1, Cdkn1c, Svep1, Cpap, Cers2, Ube2q1, Lgi3, Cebpz, Stpg4, Sp6, Gpr12, Trmt10c, Rrh, Zcchc12, Dmgdh, Rit2, H2ac25, Tspan18, Tmem127, Atp5mg, Pnma8a,
Shcbp1l, Mettl14, Iscu, Eif6, Ttc14, Slc60a1, Fggy, Zbtb14, Heatr6, Sh2d4a, Mrpl4, Atxn1, Dynlt3, Syp, Dnajc27, Hsd11b1, Ccdc39, Ipcef1, Grin2c, Proc, Abat, Bag2, Slc52a2, Rcn1, Prnd,
Esyt1, Pmaip1, Ppp1r36, Btbd9, Zmynd19, Atp6v0e, Socs1, Map3k3, Lad1, Nup188, Celf1, Myh11, Zkscan1, Ostm1, Sox12, Slc6a16, Ankle1, Pde12, Pomt2, Dnmt3l, Crb2, Timmdc1, Hagh, Higd1a, Pycr1,
Msx1, Cyp20a1, Bmp6, Nap1l4, Ssb, Npff, Rab7, Nrk, Arfgap1, Nherf2, Socs5, Tdrd6, Trappc6a, Cited2, Orm1, Sh3bgrl3, Slc71a2, Tbc1d2b, Med24, Palld, Apaf1, Ints1, Acox2, Pgf, Eif5a,
Ranbp3l, Mblac2, Hoxc5, Rprd1b, Ndufb5, Sp2, Dlx5, Nsun2, Mylk, Pnn, Picalm, Tbccd1, Rbbp8nl, Dtwd2, Cep57, Xxylt1, Mrm3, Nfkbib, Rubcnl, Scmh1, B3galt2, Alyref2, Casz1, Ncf2, Ca7,
Aplnr, Ak1, Slc20a2, Mc2r, Rab3d, Malt1, Lyl1, Tmem184c, Cdca2, Zfp142, Mpp3, Dhx30, Pds5a, Pja1, Lif, Calu, 4933415A04Rik, Vps45, Pecr, Setd2, Sohlh2, Ube2e3, Dennd3, Polr1h, Stradb,
Arid3c, Cftr, Ddx54, Sack1b, Nkiras1, Kcnk12, Klhl26, Vps39, Tbc1d2, Bbs12, Pptc7, Cd59a, Galnt9, Fndc1, Tdrd1, Pmvk, Fbxw5, Sbk1, Fkbp1a, Rsph4a, Tesmin, Dhrs7, Zfp981, Hes3, Tmem18,
Krr1, Cidea, Tbc1d22b, Antkmt, Polr3b, Ap1s3, Zbtb44, Mtmr6, Ccdc138, Ppip5k2, Cnp, Mpp4, Ctsh, Stil, Vps35l, Zfp442, Ptn, Mrpl17, D630036H23Rik, Ptpre, Sorl1, C1qtnf3, Aox4, Csmd2, Themis2,
Ltk, Hnrnpa0, Ankef1, Galnt7, Fzr1, Espl1, Sigmar1, Exosc3, Elk1, Prim1, Gss, Rprml, Arid5b, Fance, Naglu, Foxa1, Ppp3cc, Mycl, Zfp213, Htra3, Leng9, Snrnp27, Gabpa, Vbp1, H2bc18,
Hoxc4, Zfp87, Kif21a, Six6, Praf2, Cimip2b, Enpp4, Urod, Mxd1, Slc43a2, Ubap1, Klhl12, Ehbp1, Fgfrl1, Cnot7, Slc75a1, Drd1, Eif1b, Zfp937, Pik3c2b, Adamts3, Smoc2, Acox1, Tial1, F8,
Ccdc120, Ndufa6, Gm11084, Eci1, Gclc, Lrrk2, Zfp111, Col23a1, Wrnip1, Dnal1, B3galt1, St6galnac2, Amy1, Gnptg, Fbxl13, Prtn3, Uqcr10, Cacnb4, Parp6, Mphosph6, Shmt1, Cdipt, Lmln, Psmd14, Rnf26,
Amz2, Ercc8, Bahd1, Msl1, Narf, Ada, Plk2, H1f10, Selplg, Fam110b, Smad7, Parpbp, Tmc7, Gm42791, Hsd17b10, Daam1, Klf10, Ppp1r37, Vps26c, Timm17b, Rdh11, Dnmt3b, Ulk4, Trim2, Wac,
Usf2, Aqp7, Cdca7, Plbd2, Mid2, Pde3b, Dis3l2, Atp6v1f, Vcf2, Mfge8, Cib2, Cyb561d1, Pdcl3, Lpin3, Cpa2, Isg20l2, Col10a1, Ctcf, Dlgap5, Olig1, Mblac1, Coq9, Gja5, Zbtb39, Btnl9,
Fbxo36, Polr2j, Ccsap, Zfp35, Sla2, Shc3, H2bc1, Gen1, Thoc6, Fkbp11, Fetub, Tifab, Alg3, Spmip8, Ndufaf2, Scnn1a, Pfdn5, Map3k11, Capn7, Tcf12, Zfp37, Tatdn2, Ebpl, Ube2b, Sec24c,
Ccdc160, Trpc4, Ndufaf3, Stim1, Isy1, Emc3, Kcng4, Gstz1, Efhd2, Kiaa0895, Bok, Primpol, As3mt, Slc44a3, Fam184b, Nrxn2, Lrrc8d, Cdca7l, Tmtc4, Supt4a, Lyset, Trim14, Rrp15, Atxn7l1, Polr2m,
Xpo7, Prkab1, Eno3, Otos, Slc39a7, Zfp677, Nefh, Ablim1, Sirt4, Kcnip3, Arl5b, Cdx2, Vil1, Ltbp4, Maoa, Ube2c, Trim56, Twist1, Mark3, Fez2, Mrps7, Gm3667, Chtop, Panx2, Tsnaxip1,
Gm10406, Sec24b, Cox20, Mrpl41, Map3k15, Add3, Rcbtb1, Sp3, Pmf1, Spag8, Chst13, Fam169b, Rps11, Jade1, Aspscr1, Ccdc25, Zfp692, Gjb3, Tagln3, Setbp1, Wdr93, Plekhf1, Plch2, Iah1, Pcdhga10,
Ehd4, Rad54b, Trmt6, Pafah1b3, Pfdn2, Cecr2, Nipal1, Nup50l, Ifitm3, Stap2, Gstk1, Mfn2, E2f5, Gm28308, Helz2, Taf6l, Vsx2, Sgpp2, Dnase2a, Igf1, Tex11, Acbd6, Cdk2ap1, Ubap2, Ugt1a6b,
Gbp6, Ccl2, Slc25a38, Etfrf1, Nf1, Flywch2, Hspa8, Myo5b, Cd9, Lasp1, Scn1a, Zfp768, Nxph1, Fbln5, Nkx2-6, Nkx2-3, Cflar, Kdm5c, Hoxa5, Tmem39a, Dlg5, Zfp518b, Fam174b, Cpox, Tmem94,
Casd1, Nkiras2, Rarb, Ttc19, Tmx4, Ppp2r1a, Cx3cl1, Galnt2, Chst15, Klhdc10, Mavs, Appbp2, Apod, Prune1, Tmbim6, Slc25a34, Gpsm2, Bhlhe41, Hspb6, Klhl9, Prxl2b, Dync1li1, Fndc5, Traj32, Nup107,
S1pr1, Dcaf15, Npdc1, Manba, Abcf2, Rcor1, Tmem245, Rapgef2, Cdc14a, Gsx1, Crem, Efcc1, Ap3b1, Mex3a, Lhfpl6, Trim16, Tmcc2, Ube2d2a, Vps35, Dmc1, Ankrd40, Bbc3, Fpgs, Ttll10, Cpsf1,
Fmr1, Ifnlr1, Chrna2, Slc38a3, Brf2, Pate2, Impact, Fzd4, Cyba, Dynll2, Mkrn2, Dph3, Nudt2, Ndufb9, Vrk3, Ttc12, Fut4, Tbc1d32, Serpina3c, Slc25a51, Arhgap40, Tmem221, Cat, Clic4, Mbd6,
Gpr15lg, Hoxc10, Ankle2, Chm, Gsap, Armcx5, Iqcc, Lysmd4, Mast4, Entpd7, Atf7, Gm5460, Siae, Zfp976, Degs1, Bmi1, Nfatc3, Zcchc7, Ddhd1, Vgll3, Nyap1, Cactin, Ctla2b, Dck, Vcam1,
Rnf138, Twnk, Dus4l, Gm10337, Lrp6, Kifc3, Plekhm3, Yipf4, Axin1, Smpd1, Pcdha5, Ubqln1, Rplp0, 4930404H24Rik, Mrpl12, Selenom, Cutal, Nr5a1, Zim1, Bltp3a, Ghrh, Nedd9, Nfat5, Cc2d1a, Ccnj,
Zfp143, Ech1, Psmb9, Klhdc8b, Hyal1, Eif2b3, Ston1, Vtn, Rorb, Tmem37, Ache, Dusp23, Sema4c, Cep250, Rps10, Sae1, Gar1, Tmem106a, Jade2, Epb41l2, Apoo, Pdk4, Unc80, St18, Dpyd,
Cpne6, Cpeb4, Cnbd2, Frs3, Uqcc4, Mtco2, Snx17, Usp39, Cklf, Morn4, Cadps2, Eya3, Rnf217, Ppp1r9b, Ubxn6, Cox6c, Tbcel, Ppcdc, Erap1, Kremen1, Tmem200c, Psd, Gpr101, Otub2, Secisbp2,
Ephx4, Stard4, Cyb5a, Mrpl50, Tbc1d19, Fbln7, Boll, Krt71, Sall2, Itpka, Zfp763, Tdrkh, Trpc1, Snx10, Rnpepl1, Cyrib, Szt2, Ltb, Khsrp, Ly6g6c, Mpdu1, Hdhd5, Gas2, Amigo3, Tmem150a,
Pigb, Zmynd15, Iqcg, Zfp982, Foxl2, Eed, Btc, Lrmda, Scn4b, Myadm, Sgip1, Gm28036, Zbtb2, Tmem238, Prss42, Med25, Hspb8, Aven, Ccdc148, Itga8, Arhgef37, Ccnl1, Lyrm7, Rab12, Nsun7,
Rnf216, Slc6a17, Ccdc71, B430218F22Rik, Ifitm2, Macir, Ago4, Uck2, C1qtnf1, Sdr42e1, H1f3, Ak8, Ufsp2, Cabp2, Pde1b, Tarm1, Mb21d2, Flt1, C1qtnf5, Rnf227, Dhdh, Cacng5, Adamtsl5, Slc44a5, Mcoln2,
Sema3e, Fam53c, Abtb3, Chkb, Aplp1, Matcap1, Ndufs3, Nrarp, Dyrk1b, Bcl10, Irgm2, Nckipsd, Tob2, Mul1, Clxn, Zfp444, Pan2, Kif13b, Tbc1d5, Trp53i13, Impdh2, Max, Ctsc, Tnnt2, Wipf3,
Gm5444, Rmi2, Necab1, Trbv31, Ctnnd1, Rbm44, Zfp664, Med4, Mycn, Cited1, Tmed7, Rock2, Srcap, Tm6sf2, Mospd2, Isoc2b, Nme3, Foxp2, Septin11, Pcm1, Zfp709, Ggt1, Gm10309, Atp2b4, Abhd5,
Slc11a1, Exoc8, Klf4, Ice2, Moap1, Mrpl51, Mfsd12, Slc45a2, Syn1, Zfp696, Zfp516, Pbld1, Maco1, Myo1d, Cyb5r3, Mcf2, Ensa, Efl1, Tlx2, Nudt16l1, Srf, Duoxa1, Msc, Dixdc1, Nr4a3,
Gdpd2, Gabrg1, Sox14, Flna, Cntnap5b, Klra1, Nhp2, Krt17, Utp25, Slc12a6, Mea1, Rrm2b, Apobec1, Poll, Tle4, Ush1g, Ckmt1, Tigd3, Gask1a, Pcmtd1, Stambpl1, Sptbn2, Ctdp1, Fbxl19, Pspc1,
Fhl3, Gm3264, Ercc4, Cdiptos, Insc, Pask, BC029722, Dnajc18, Edar, Hbq1a, Frmd4a, Tedc1, 3110082J24Rik, Irak4, Tmed3, Pnmt, Sqor, Rbfox3, Palmd, Stk10, Ppp2r1b, Repin1, Jrkl, Ark2n, Msx3,
H60b, Ptpn13, Xpa, Lrrc78, Dph7, U2af1l4, Tmem270, Nap1l5, Mnat1, Scx, Chchd10, Hsf2, Cfap157, Ccdc28b, Slc35e3, Cdca5, Rhoj, Pcsk1n, C1qbp, Fstl1, Sel1l, Nras, Ddx6, Saraf, Etv3,
Fat1, Vrk2, Zglp1, Dapk2, Gm5617, Nhsl2, Gm5113, Lcor, Eda, Plaa, Hid1, Pip5k1c, Omd, Prkd2, Hdgf, Rab35, Sh2d5, Capza2, Stx11, Mboat2, Ifitm10, Rassf7, Arsg, Pcgf5, Hcfc2,
Cyb5d2, Grin2b, Zdhhc16, Cdsn, Sbds, Osbpl1a, Alyref, Klhdc4, Hdhd2, Shisa9, Arrdc2, Reck, Susd6, Abca16, Fam181b, Tgs1, Atic, Fez1, Muc1, Mcu, Timp3, Cacna2d2, Pianp, Cyb5d1, 1700109H08Rik,
Mbnl2, Nhs, Slc26a6, Pnpla7, Oaz2, Opn1sw, Nuak1, Pitx1, Tox, Dnali1, Fam89a, Tob1, Prag1, Gpt, Tmem140, Bcl3, Apold1, Synpo2, Atp6v0a2, Frmd5, Pm20d1, Cd63, Rfc5, Orai3, Thoc2,
Ostf1, Liat1, Hcar2, Tap2, Kiz, Prx, Ttc34, Wnt9b, Pcsk4, Npc2, Hint2, Zzef1, Washc1, Syt6, Nup153, Nmt1, Chrna4, Engase, Pcdhac1, Focad, Itga11, Virma, Jhy, Asxl3, Zfp958,
Lyrm2, Dclre1b, Kcna3, Alms1, Wars1, Slc35d3, Zfp26, Tor2a, Prickle3, Dynlt5, Lamp1, Vps41, Liph, Bcl7b, Il1rapl1, Myo5c, Dnaja4, Aasdhppt, Ing2, Hoxd3, Vwf, Ripply2, Hpse2, Fnta, Tbrg1,
Il20ra, Rrn3, Tsen54, Lrig2, Methig1, Kti12, Vps16, Carnmt1, Cdc25b, Tmem232, Hp, Cdc25c, Zfp9, Ifi47, Phf11, Kcng1, Ppp1r36dn, Galnt18, Tac1, Rad51b, Enpp5, Gpbp1, Thap1, Hdac5, H2bc22,
Rad9b, Pkp2, Rnaset2a, Spic, Zscan22, Erlin2, Cd302, Cdh24, Spata25, Phf20l1, Mrps31, Itgb5, Drc2, Twf2, Frrs1l, Akr1b1, Cdh17, Hacd2, Tmem141, Cabp1, Nradd, Slc7a9, Rab5c, Rps24, Higd1b,
Fam131a, Cdnf, Poglut2, Pld2, Afg3l1, Rfx6, Pclo, Fdps, Rbbp7, Aacs, Srp14, Exoc3l4, Ulk3, Ppp1r42, Slc37a1, Slc36a4, Rnf168, Polb, Endog, Hspa1b, Spns2, A730049H05Rik, Rdh13, Robo3, Emilin3,
Tent5b, Thbs2, Myg1, Ccnb1ip1, Zfp719, Rexo1, Nhlrc1, Cracdl, Reep5, Slc25a30, Psmb1, Emp2, Efemp1, Nutf2, Asb4, Cmc1, Neu1, Slc19a2, Eif2b5, Kcnn4, Fndc3b, Pla2g4a, Plekhg4, Slc38a11, Whrn,
Ddn, Per3, Dse, Ccdc97, Gpi1, Pnisr, Galr3, Gpam, Xab2, Evi5l, Lamc1, Rmnd5a, 4930444P10Rik, Tmem42, Pign, Rnf167, Aicda, Nin, Cables2, Epha8, 1810062G17Rik, Asb1, Tmem268, Hsp90aa1, Fitm2,
AA986860, Syngap1, Myzap, Eeig2, Gm43517, Smarcad1, Gm9903, Tnfaip8l2, Taf11, Ppp1r10, Shroom3, Lclat1, Rpl8, Fth1, Dstyk, Trappc13, Cers4, Wdr83os, Zfp101, Gm266, Tmem132c, Osr2, Tmem258, Nphp1, Il7,
Slc27a6, Pgam1, Selenon, Psat1, Anks6, Catip, Haspin, Tollip, Ntn1, Sox15, Nodal, Ap4s1, Ier3, Golm2, Prr14, Gm2237, Ddx25, Crat, Ccdc170, Csrnp1, Zscan21, Klhl17, Ndufa1, C1s1, Atxn2,
Mgat5, Tec, Cct3, Barhl1, Prepl, Frmd4b, Wdr43, Prpsap2, Icam5, Ube2ql1, Ttbk1, Kdg4, Ahrr, Cdc42bpb, Cd5, Card14, Plod3, Kcnj6, Slc24a2, Tcn2, Dcbld2, Lrrc3b, Pkd1l2, Gpx4, Grcc10,
Tmem128, Ttc3, Fads2, Strip2, Phf19, Man2a2, Cog6, 1700001O22Rik, Sema4a, Scarf2, Hmox1, Cry2, Zbtb35, Isca1, Elac2, Abca4, Enc1, Ehhadh, Ccdc88a, Gba1, C3, Ctnnbip1, Cdc23, Cep89, Nop9,
Wnt4, Inhbe, Ppp6c, Cstf2t, Oas1c, Col4a2, Wdr90, Fgf2, Orc6, Nudt12, Cby1, Atp5if1, Ptms, Atp8a1, Klhl34, Unc45a, Prkaca, Hnrnpl, Ybx1, Selenoo, Sp4, Erln, Med12l, Bcor, Bsn,
Rnf144b, Reep2, Etnk2, Pskh1, Nob1, Apbb2, Psg16, Mroh8, Was, Il31ra, Lin52, Bcl9l, Mrps27, Gsx2, Maf, Trim37, Bglap3, Zfp93, Mfn1, Cand1, Morf4l2, Ntaq1, Rfc3, Rabl2, Rad23b,
Rbm8a, Lmbr1l, Tfpi, Calr4, Prdm4, Prss53, Lats2, Exoc6b, Bckdk, Snap91, Ppp1r18, Pkp3, Tamm41, Ptger4, Ndrg3, Wdsub1, Zfp354a, Utp6, Smc5, Pafah1b2, Arhgef3, Npr2, Plaat3, Fbxo6, Sema3c,
Lactb2, Slc35b1, Adra1b, Zfp513, Hs3st5, Fst, Vcl, Gbp10, Bltp3b, Metrn, Galnt12, Vasn, A630023A22Rik, Dnm1l, Ubac1, Aldh7a1, Map2k2, Il17rc, Cfap210, Mdp1, Ttc39a, Upk1a, Rnf19a, Ak7, Msrb2,
Pdcd2, Serpina3m, Msi1, Zswim2, Nnat, Dzank1, Rac3, Dcaf10, Npr1, Wscd1, Ephb4, Fyttd1, Cacul1, Ddx20, Tars2, Myh7b, Golga2, G0s2, Prss44, Otulinl, Nod1, Jph4, Bsg, Wdtc1, Zyg11b,
Glcci1, Tlr4, Polr2a, Rilp, Cfap251, Ctbp1, Piwil2, Dmtf1, Fbxo38, Slc25a22, Barhl2, Nup37, Stoml1, Trim54, Cyp4f16, Rab23, Ppp2r5b, Necab3, Pcna, Dync1li2, Cdk6, Yju2, Sec24d, Zfp638, Zfp652,
Pitpnm1, Zswim4, Sptlc2, Sestd1, Dmrt3, Stkld1, Taf10, Trp53rkb, Rmdn3, Mcm10, Lef1, 1810049J17Rik, Gls, Colgalt1, Slc16a2, Il17d, Map3k2, Nsun5, Stk4, Mrpl23, Usp43, Nufip1, Mapk1ip1, Nopchap1, Zbtb6,
Gscdt, Il1rl2, Mien1, Pdia3, Tbc1d25, Tmem86a, Csf1, Cttnbp2nl, Cntnap4, Insyn1, Urb2, Polr3k, Rrp1, Zcchc10, Paip2b, Cables1, Tlr5, Ddx24, Glmn, Zfp386, Tvp23b, Ptov1, Wls, Ttc27, Ppp1r12c,
Prkrip1, Ubr7, Tmx3, Hypk, Or10p22, Med13, Defb42, Acot2, Ndufaf1, Zfp874b, Sap30bp, Rasl11b, Lnx2, Cacna1i, Qser1, Yes1, Castor1, Sash1, Slc30a1, Cth, Mbnl1, Tmem151b, Nr5a2, Zc3h11a, Cbr4,
Prkar1b, Lhx3, Fau, E2f8, Ggta1, Rec8, Ccdc116, Ak4, Tmem175, Cript, Gm20518, Scd1, Abcb7, Syt14, Rfng, Tada2a, Stx18, Ppid, Nudt22, Csrp1, Kifc2, Zc3hc1, Tle6, Magi3, Gemin4,
Degs2, Coch, Suds3, Trappc2b, Scaf8, Lrrc75b, Tmem205, Mgp, Map2, Ltbp2, Kansl2, Tia1, Iglon5, Bdh1, Bloc1s6, Cenpi, Mt2, Cachd1, Lamtor2, Lhx5, Zfp707, Samd8, Slc2a13, Dock11, Vegfc,
St3gal4, Camp, Eng, Kifc5b, 4930523C07Rik, Gpr108, Twsg1, Tmem123, Fgl2, Plxdc2, Foxf2, Prkacb, Hrct1, Osbpl8, Hhipl1, Rad51ap1, Pakap, Wbp1, Brms1, Fbxl9, Kcna1, Mthfs, Lrrfip2, Fn3krp, LTO1,
Gm26566, Rbpms2, Zeb1, Celsr2, Asf1a, Hnrnpa1, Col18a1, Endov, Rpl11, Chuk, Tubgcp2, Mpp7, Kmt5a, Acsf3, Mc3r, Wdr47, Rfc4, Ctsa, Morc2b, Agbl2, Fryl, Prickle1, Nap1l2, Topors, Pomt1,
Crlf2, Gsk3a, Nkapd1, Pbx2, Sspn, Slc25a43, Scg2, Stmn2, Arglu1, Zfp944, Hoxc9, B3galnt1, Mtdh, Htatsf1, Ckap2l, Aamdc, Gpatch1, Mrpl21, Uck1, Armc8, Mcpt8, Hars1, Paics, Slx1b, Pafah2,
F2rl3, Btg2, Tcerg1l, Knop1, A830031A19Rik, Syt2, Tnfrsf22, Cab39l, Gulo, Phldb1, Clhc1, Nbas, Hs2st1, Pkp1, Ptcd2, Brwd1, Zfp30, Gga2, Ahi1, Srpx2, Ccne2, Ccnt1, Igf1r, Eno2, Slc16a9,
Zcchc4, Spg21, Tfip11, L3hypdh, Phyh, Rapgef3, Baz2a, Cimip2c, Papola, Gosr1, Tafa2, Taf1d, Top3b, Dnai3, Ahnak2, Lpgat1, Sell, Ndufb8, Rab9, Nphs1, Rps15, Lipt1, Ighmbp2, Pcnx2, Rtraf,
Htr5b, Sirt7, Eps15l1, Arrdc1, Tomt, Uchl5, Mex3c, 2610021A01Rik, Macroh2a1, Acot8, Map1lc3a, Api5, Rabl3, Ttll12, Klhl2, Eras, Dnajc17, Tfpi2, Nkx3-2, Chrm5, Rpp38, Gpx8, Slc39a5, Fhit, Eva1c,
Tmem240, Adk, Zfp12, Gpr37, Lrrc28, Msl3l2, Entpd1, Ckb, Acbd3, Fkbp14, Sfrp2, Dcaf5, Rps26, Mpv17, Gnl1, Rpl15, Ubash3a, Map4k1, Taf1, Siah1a, Rasal1, Zdhhc24, Lrp4, Atrx, Spry4,
Chpt1, Cidec, Rab11fip4, Rps28, Tsen15, Six1, Pip4k2a, Mtmr4, Ccdc107, Xrra1, Cxcl14, Nup54, Ptchd1, Trim26, Prpf19, Hps5, Rnf214, Vwa3b, Scarb1, Calhm2, Abraxas2, Ifngr2, Cysrt1, Ca14, Tsku,
Zfyve21, Camk2g, Ptrh1, Dnajc30, Bnip3, Pwwp3b, Esam, Tk1, Spock2, Rassf4, Sec61a1, Neurog3, Fam163a, Tst, Aspm, Gsta4, Ywhag, Cetn4, Rab3gap1, Brinp2, Fgd4, Gpr85, Zfr2, Prr23a2, Myadml2,
Gper1, 2810408A11Rik, 9030612E09Rik, Snhg11, Cyren, Ntf5, Cenpw, Zfp953, Plekha4, Klhl14, Nek8, Hydin, Grifin, Irf5, Klf17, Hipk4, Mrpl53, Brix1, Zbtb48, Agtr1a, Pias2, Incenp, Nat9, Zfp114, N4bp1,
Ankra2, Pard6b, Thtpa, Med11, Fxyd6, Prtg, Ajap1, Nme6, Gclm, Atp7a, Ap1ar, St6galnac6, H2-M5, Qki, Micall1, Kctd15, Hic2, Minar1, Frmpd1, 9130213A22Rik, Lyzl4, Chd7, Lrrc36, Ubr2, Wdr18,
Lsmem1, Wsb1, Icam2, Dcp1b, Ccdc167, Zfp248, Ttll9, Erh, Filip1, Kif26b, Ssbp4, Adgrg5, Zfp712, 1700028K03Rik, Hps4, Lcmt2, Aipl1, Ctsd, Sema5b, Pex1, H2ac22, Bst1, Spice1, Rmp64, Sik2,
Atcay, Adat1, E2f6, Gm28047, Fgfr2, Ttc23, Gabarapl2, Cnot2, Pabpc4l, Rasgrp3, Slc13a3, Gpsm3, Sin3a, Sdcbp, Upp1, Trappc11, Plin3, Bod1l, Pex3, Slc28a1, Krt222, Tbl2, Dtd1, Actn1, Zfp553,
Gfpt1, Slc10a7, Fmn2, Cfap206, Tarbp2, 9430097D07Rik, Osbp, Phlda1, Cuedc1, Grtp1, Als2cl, Ntrk3, Ifi211, Zfp804b, Klhl40, Lrrc8c, 9130008F23Rik, Snapc2, Cradd, Ap1s1, Pdyn, Tbx6, Perm1, Mycbp, Mrpl27,
Mak, Fam169a, Klc1, Hemk2, Pth1r, Zfp932, Adamtsl2, Zbtb25, Nr2f1, Mrpl42, Zfp511, Pex14, Tm6sf1, Alg5, Pofut2, Zfp960, Zfp2, Fam217b, Zfp180, Cldn3, Tti2, Ate1, Eif4e3, Msrb3, Nfkbid,
Gpr37l1, Dok1, Rnf122, Smyd5, Dym, Zfp182, Pde8b, Dipk1b, Trib1, Tox4, Sarm1, Irs4, Oma1, Dnajb6, Tcea3, Sucla2, Sar1a, Azi2, Ntng1, Med20, Slc16a13, Abcc6, Ctu1, Tm2d3, Nqo2,
Cdc40, Gstp1, Gnb4, Capn8, BC049762, Tuba3a, Sec14l2, Sv2a, Nemp2, Arhgef16, Lpcat2, Ddrgk1, Cenpq, Lrrc1, Tshz1, Micos10, Lmf2, Lta4h, Ptma, Commd10, Zfp536, Fdft1, Coasy, Ext1, Nudt5,
Tshz2, Ncoa6, Ppfia3, Kcnj14, Armcx1, Anapc16, Nuggc, Aida, Hnrnph3, Ss18l1, Slc36a1, BC016579, Sipa1l1, Grm2, Glod4, Chd8, Rp9, Cntnap5a, Ptpn22, Slfn5, Oser1, Tcf3, Stk31, Spop, Oprd1,
Snx16, Nxpe3, Depdc7, Ccdc92b, Mlycd, Cited4, Hnrnpul1, Morn5, Scin, Mrrf, Ttn, Plcxd1, Wdr25, Uhrf1, Asgr1, Cox7c, Fbxo48, Rhou, Tex30, Nmd3, Glrx5, Dusp2, Snupn, A730015C16Rik, Emilin2,
Wnt7a, Ssna1, Zfp473, Zfp787, Stx1b, Cfap36, Il12b, Rab39b, Palm, Tedc2, Mrgbp, Pomk, Herpud1, Homer2, Ccdc102a, Col4a5, Mmadhc, Ppp2ca, Akap13, R3hdm4, Cndp2, S100g, Svop, Kctd16, Usp54,
Fabp12, Eml1, Leng1, Rdx, Nrip1, Ndufa13, Upf1, Rundc3b, Pde9a, 2410002F23Rik, Trim46, Lcorl, Rab8b, Sel1l3, Mrps18c, Zc3h12b, Atxn7, C1qtnf2, Ndufs4, Trim11, Prkag2, Samd13, Ncs1, Cops7b, Idh3a,
Kif17, Hus1, Itgbl1, Tmc4, Gtpbp3, Thbd, Svbp, Zdhhc13, 4930558K02Rik, Gm15217, Fubp3, Tada2b, Yrdc, Susd4, Arhgef39, Abtb1, Ncaph2, Wnt6, B2m, Fto, Rpp21, Ppfibp1, Pkn2, Rflna, Meak7,
Bptf, Syngr3, Slc9a9, Slc6a15, Ca5a, C8b, Rnf186, Gnmt, Bmal2, Tysnd1, Nek1, Slc49a3, Gm28778, Izumo2, Haus1, Drap1, Mast2, Zswim9, Zfp971, Rasa1, Edn3, Decr1, Htr6, Lefty1, Tfb1m,
Hip1, Zbtb3, Alg1, Amph, Abr, Tspan6, Rgr, Cyth2, Tcta, Epn2, Ino80, Hbegf, Csrnp2, Ccdc40, Tmbim4, Myo1h, Aldh4a1, Zfp410, Gpr143, Lrrn2, Nfyc, Ccdc171, Paip1, Cgn, Sack1g,
Dnah8, Nsg2, Rtkn, Ppp1r15b, Smap1, Dusp15, Ndufc1, Cdcp2, Grin2d, Cyp24a1, Wdr5b, Apeh, Prorsd1, Lypd3, Creld1, Il17re, Mtbp, Zfp438, Arhgap26, Izumo4, Baiap2l1, Mrps34, Rpl37, Apbb3, Fgf16,
Dlst, Letm2, Stx5a, Ssr1, Chmp1a, Atl2, Oacyl, Ccl7, Foxn2, Aldh3b2, Lgr4, Ppwd1, Arcn1, Synpo, Itga9, Prr13, Ube2e1, Tacc3, Cyp4f15, D5Ertd579e, Arhgap35, Cdca8, Abhd4, Mzt2, Nadsyn1,
Rdh12, Rrp7a, Psmc2, Nedd1, Lrrc23, Ccnc, Kif6, Ubr1, Ednra, Exoc4, Umps, Tnrc6a, Ndufs2, Dusp7, Myom3, Fbxo2, Rhob, Slc25a35, Slc35b2, Iws1, Gm14325, Farsa, Xrn1, Tmsb15b1, Lrrc61,
Rev1, Tmem59, Nudt19, Tmem126a, Spg7, Dock4, Cluh, Stambp, Abhd17a, Slc39a13, Fam221a, Hikeshi, Akap8, Tmem186, Msh4, Pagr1a, Pigu, Scamp1, Foxa2, Nucleolin, Hoxc8, Haus6, Ppfia4, BC051142, Mtx2,
Myo10, Gm21983, Cldn19, Sh3yl1, Tex14, Ppp1r3c, Inpp4a, Smim11, Rcn2, Ung, 3110070M22Rik, Tox3, Pank2, Fbxo17, Clec2l, Msl2, Ubxn7, Pip4k2b, Sra1, Prr5l, Lemd3, Rec114, Pkd2, Mettl28, Uba1,
Atraid, Eya1, Oxr1, Ypel5, Nr1h2, Atox1, Ptgr2, Fam8a1, Fkbp9, Steap1, Prrg3, Cyb5r4, Gnat1, Tex10, Far1, Eif1a, Spdya, Mtg1, Gtf3a, Mtus2, Bcam, Prss40, Ppcs, Bpgm, Fbxo40,
Slc35a5, Gm28557, Pepd, Epm2aip1, Suclg2, Mkx, Rnf43, Tax1bp1, Phpt1, Mafg, C2, Acy3, Qtman, Mideas, Slc9a6, Srsf9, Tmem59l, Osbpl9, Zgrf1, Zdhhc3, Rheb, Zfp106, Stap1, Atp13a2, Rapsn,
Syk, Fam187b, Acsbg1, Nemf, Zdhhc12, Ndufa7, Cdkn2d, Tprn, D930020B18Rik, Elk4, Mzt1, Cldn4, Camk2a, Cd24a, Snrpn, Rabggta, Rell2, Rabepk, Akap1, Slc1a5, Saxo1, Pfkfb1, Rab28, Itih2, Gm2897,
Spry2, Vipr1, Sos1, Gsk3b, Nkain3, Cnnm2, Tigd5, Fzd6, N4bp2l1, Glrb, Tbc1d10a, Lrrc31, Fxr2, Gm13889, Get1, Plaat1, Rsad2, Rxrg, Ninj2, Tkt, Spr, Surf4, Tmem67, Epop, H2-DMb2,
B3galt5, Mef2a, Kirrel2, Wdr75, Ntn3, Tafa3, Mtcl2, Tex22, Tespa1, M1ap, Gm10447, Trp73, Txnl4b, Fjx1, Stox1, Glrx2, Septin5, Commd8, Txndc12, Ier5, Pgbd1, Btd, Rogdi, Tceal1, Vwa7,
Fars2, Zdhhc9, Rgs11, Iqsec3, Tex19.1, Parp3, Chek1, Slu7, Msn, Mapk4, Epb41l1, Stimate, Pa2g4, B3gnt7, Ypel2, Rybp, Adss1, Rspo3, Adnp, Serping1, Zfp119b, Tulp1, Fbxo22, Hopx, Cracr2a,
Trp53, Gtf2a2, Eif4ebp3, Nlrp6, Renbp, Ctxnd1, Psmd9, Ndufaf6, Usp24, Gm5464, Gjb2, Hspd1, Nfya, Sac3d1, Rps23, Me2, Bik, Recql4, Kmt2a, Pcdhga5, Atg7, Dnai2, Hoxd8, Atp5pd, Immp1l,
Pcif1, Medag, Rft1, Nxf7, Fam76a, Brcc3, Chrng, Nscme3l, Nxph4, Irag1, Retn, Nell2, Nop53, Aasdh, Rab6a, Traf3, Laptm4a, Dcun1d2, Rps6, Cd40, Iffo1, Gps2, S100a16, Ppp4r2, Prpf4,
Sin3b, Atp8b3, Pou3f3, Fam167b, Vps51, Sema3b, Slc9a3, Rcor3, Syt10, Rps5, Ttl, Itpr2, Sucnr1, Smchd1, Mylpf, Srcin1, Hic1, Smarcd2, Zfp637, Aspa, Vps52, Zfp560, Aen, Nectin3, Rbm39,
Rubcn, Ccdc47, Ndufs8, Phactr2, Corin, Itk, Mrpl19, Recql, Rpl10a, Pusl1, Cwc27, Abcb1a, Igsf5, Mlx, Susd1, S100a3, Lrpprc, Znhit1, Coil, Sh2b2, Syne1, Ints12, Dync2h1, Spink2, A530084C06Rik,
Rrp36, Timm9, Dmxl2, Crcp, Fam168b, Sox10, Ptpra, Mob3b, Esrp2, Pcbp4, Actr3, Col27a1, Chd2, Foxh1, Amacr, Fbxo5, Srgn, Bms1, Ogdhl, Eif2s3x, Mcat, Tubb2b, Osbpl11, Snx24, Rnf150,
Cabcoco1, Gatad2a, Hyls1, Rasgrp2, Ccdc124, Rab26, Slc1a1, Zfp277, Capn2, Ncam2, Smim33, Cenpb, Atg5, Cbfa2t2, Pmpca, S100pbp, Eef1e1, Zfp385c, Ndufab1, Nrp1, Ppm1k, Rpl22, Gdpd4, Wbp1l, Asb13
